Organism: Homo sapiens
Source: Enrichr library Rummagene transcription factors
Set type: gene sets mined from supplementary tables of open-access papers
Resource: https://rummagene.com/

Genes (116):
UFD1, USP10, UCHL3, USP43, UEVLD, USP14, USP54, JOSD2, USP9Y, USP8, USP17L27, USP13, USP17L28, USP12, USP17L22, JOSD1, USP49, USP17L1, STAMBPL1, ATXN3, UBR1, COPS5, UBL5, USP19, USP32,
USP17L10, PARP11, TNFAIP3, USP33, USP21, USP34, OTUD1, UBTD1, UCHL5, USP17L7, USP25, USP28, OTUD7A, USP48, USP53, USP17L25, USP17L21, USP17L3, USP16, USP18, USP17L26, USP45, USP17L15, USP24, USP41P,
USP36, USP29, USP37, USP2, USP22, USP26, USP6, USP50, CYLD, FBXO7, USP42, UBL3, USP51, ZRANB1, OTUB2, USP1, USP38, USP17L19, VCPIP1, USP7, USP17L6P, PAN2, USP17L4, USP4, MYSM1,
USP39, USP44, USP31, USP17L20, USP46, USP17L30, USP47, USP3, USP11, USP40, BAP1, USP27X, USP17L8, USP35, OTUD5, USP17L24, USP17L2, USP15, USP17L12, USP5, OTUD7B, OTUD6B, UBL4A, SENP2, USP17L13,
USP17L18, USP17L11, USP20, USP17L17, YOD1, UCHL1, OTUB1, STAMBP, OTUD4, USP30, PRPF8, USP17L29, FBXO8, PSMD14, USP9X, USP17L5

Gene list: PMC3944256-cddis201440x1.xls-Primary Screen Results-Supplementary Table 1 Synthetic-Lethal siRNA DUB Screen For Mcl1 Antagonists ZUP1
Study: PMC3944256
